Organism: Gallus gallus
Source: Gene Ontology annotations
Aspect: biological process
Evidence codes: IMP mutant phenotype

Genes annotated directly (1):
- PTK2 (protein tyrosine kinase 2): involved in, IMP (occurs in cortical plate) PMID:21832197

Further genes annotated to more specific terms (1):
- ZMIZ1 (zinc finger MIZ-type containing 1)

GO term: radial glia-guided pyramidal neuron migration
The radial migration of a pyramidal neuron along radial glial cells.
Identifier: GO:0140650
Synonyms: radial glia-dependent neuronal migration
Parent terms: is a neuron migration
Child terms with annotated genes: pyramidal neuron migration to cerebral cortex (1)
